EGR4 (early growth response 4)
Homo sapiens, ChEA3 tissue library, innate immunity

Content: genes co-expressed with the factor in samples of this tissue

Co-expressed genes (300):
EGR1, KDM6B, EGR3, TMEM88, USP36, TRIB1, S1PR3, OGFOD1P1, SEMA3F, FOSL1, ADGRG3, GP6, RP1-85D24.3, MBD6, CHAC1, AC021876.4, ISL2, ATXN2L, ZBTB7A, KLF10, RP11-365D9.1, CNOT3, FBRSL1, AC009065.1, FBRS,
SYF2P2, REXO1, RP11-802O23.4, ADNP2, LIF, PRR22, RP11-354B3.1, CBARP, ABC13-47488600E17.1, FGFRL1, CTSLP8, DOT1L, SAMD4B, EDN1, TRIB3, GEM, RP11-677N16.1, VPS37B, RP11-214J9.1, HIVEP3, JUN, ERF, PPAN-P2RY11, BRD4, RP11-392A14.9,
RPS26P11, EGR2, RP11-170L3.2, PPRC1, SUMO2P17, MCTP2, CHMP4BP1, DPH1, AC009302.2, GARS1, RDH13, GATAD2A, MAFF, RFX1, FRG2FP, UBALD1, HNRNPA1P68, CCNK, RP11-793H13.12, ARC, SMIM43, KMT2B, SLC7A1, RP11-759F5.1, DHX34,
AKIRIN2, RPL23AP93, SETD1A, AQP5, LCP2, POM121, MNT, CCDC163, SUPT6H, SCAF4, SUMO2P14, SF3A2, MEF2D, MAP2K7, CYP24A1, TMEM158, FAM193A, CREBBP, CHERP, KMT2D, ATG2A, AL365181.1, RP11-275I14.2, RP11-792A8.1, SH3BP2,
TSNARE1, UBAP1, SP2, RP11-384K6.6, AL589743.1, RP11-274B21.2, NAF1, PIM3, MPO, PPP1R15A, UBALD2, LONRF3, JARID2, ADGRB1, CH17-264B6.3, ATF4, WASH7P, RNF44, RP11-382A18.3, RP11-259G18.3, MIDN, RP11-486B10.4, UBAP2, VGF, FBXL13,
CSF1, RP11-259G18.2, KCND1, PITX1, NR4A1, RP11-395L14.13, KBTBD8, ITPRIP, RP11-96J15.1, CICP16, ABL2, ATG4B, ATF3, DAZAP1, TATDN2P2, ZNF335, MYC, NFKBID, OTUD4, NPIPB5, SF1, WIZ, RP5-1073F15.1, PMS2P3, TRIM39,
QTGAL, POM121C, TNFSF15, NTNG2, FIZ1, CYB5D1, RP11-456P18.2, MPZ, CDC42EP3, NFKBIZ, ANKRD18DP, U2AF2, PRDM1, MTATP6P1, AC141586.5, RUNX1, SFSWAP, HBEGF, MAFK, PVRIG2P, RARA, TAF4B, RP11-1259L22.2, IMPDH1P10, RP11-206L10.2,
TGIF1, KRT8P42, TIMP1, EID3, RBMS2P1, CITED2, NCOR2, BCL7B, HCFC1, ZNF628, FAM157A, RPL28, LDLR, TAF1D, RAD23A, CAPN15, OR2B11, TMC8, RPL21P133, CDKN2A, EIF2AK3, PHLDA2, CTC-273B12.7, AC073135.3, ZNF697,
AQP2, LA16C-431H6.6, AC006116.20, CA5BP1, RP11-269G24.7, TAGAP, CNBD1, ADGB, OTUD1, ZNF316, RP11-392E22.9, ZNF787, RPA4, KNOP1P4, FLT1, MED15, RP11-1070B7.2, MARK2P17, OR7E94P, SLC9A1, JUNB, NEIL3, MT-CO2, GTF2IP12, CDH24,
RRP12, MT-ND1, SF3B4, ELANE, NCR3LG1, FOXP4, BANF1P1, ADM2, IRS2, TNFSF14, PRR14, OLIG2, RP1-37E16.12, ZNF274, MTCO3P19, AC006153.3, C17orf107, RP11-23B5.2, PER2, AK3P5, HMGB3P4, SRCAP, SPDYE5, AGAP6, BAG3,
SOD1P3, RP4-669L17.8, BRD2, F3, AC011742.3, GCNT7, STARD8, PNLIPRP3, AC016696.1, ADM5, TCHH, NR1D1, OR5H7P, SRRT, NFKBIA, TPT1P1, RP11-76E17.1, ALG1L13P, HIC2, RP11-274B21.4, KRTAP4-16, NEU4, ENOSF1, LENG8, SAMD10,
PTX4, MED12, BICRA, ITGB1P1, SACK1G, AL121657.4, POLR3GP2, KCNK5, ZNF865, SRF, ORM2, TP53BP2, ZNF800, AF001550.9, ZNF668, OR7E38P, SLC22A15, BTG2, CTB-75G16.1, RRN3P2, LIPN, EP300, BTBD19, D2HGDH, AQP6
